# Pseudopelade of Brocq

Organism: Homo sapiens
Source: Enrichr library Rare Diseases GeneRIF ARCHS4 Predictions
Set type: genes associated with a disease
Resource: https://www.ncbi.nlm.nih.gov/gene/about-generif

Genes (200):
B4GALT1, CYTH1, ISY1-RAB43, DTX3L, NIPAL4, WDR1, DNM2, MYH9, TNFRSF14, FURIN, GJB2, PFKFB3, SLC15A3, CHPF2, TRIM25, LAD1, LAMP1, ANXA11, SPSB1, EHD4, TLR2, TBC1D2B, EFHD2, IER3, BCL3,
TMBIM1, GRN, MAPK13, DSG3, MSC, PIM3, SERPINB8, MOB3C, NFKB1, HELZ2, PILRA, S100A11, RIPK1, KIAA0040, LGALS9, MOGS, METRNL, MYO9B, PARP12, TRIP10, ADGRF4, APOL6, TYMP, TP63, VDR,
KHNYN, KRT6B, CD40, RPS6KA1, KRT14, LIMK2, CTDSP1, OGFR, LYPD3, TNFSF10, PTGS2, N4BP1, ICAM1, PKP3, ITPKC, CHMP4B, RHOG, SBNO2, HLA-E, PRKCD, NOD2, IRAK2, PIK3R5, IRF1, OASL,
CRYBG1, PTPN1, FBRS, LITAF, DUSP5, CTSZ, AMPD3, TMEM127, PPARD, MX2, APOL3, IRF6, AP5B1, CAST, IRF9, EHD1, CD274, MINK1, ABCD1, SFN, CLCA2, TNFRSF1B, RXRA, TRIM29, TAP1,
EHBP1L1, IFNGR2, GRAMD1A, DHX58, PNLIPRP3, KRT6A, ZDHHC5, MGAT1, SRC, SDF4, HLA-A, PML, PARP14, MICALL1, ZNFX1, GJB3, TNIP1, LILRB4, GRINA, GBP2, NFKB2, TNFRSF1A, HCK, NUCB1, NFKBIE,
SUSD6, GAK, RNF19B, SDC1, SLC43A2, LRP10, TLN1, NFE2L2, NINJ1, LILRB2, EML3, ZSWIM8, IFI35, ELF4, H6PD, MAN2B1, ADORA2A, PERP, SPHK1, PKP1, CASP4, TICAM1, TRAF1, SH3BP1, DRAM1,
DSP, FOSL2, MBD2, IL4R, CCR5, MAPKAPK2, ZC3H12A, PPP1R18, ELL, TCIRG1, IGF2R, LAP3, NLRC5, RELB, RAB35, SQOR, TEP1, IL13RA1, TNFAIP2, RAPGEF1, CEBPB, IFIH1, OAS1, SOCS1, IFFO2,
ACSL1, ARHGAP27, VASP, CERS3, SECTM1, SERPINB5, GJB5, OAS2, MYO1E, PARP10, UNC93B1, ARAP1, STAT6, TOM1, PLAUR, RHBDF2, SACK1G, PIK3AP1, DSC3, WDR81, JUP, STAT2, MVP, IL10RA, STAT3
